autosomal recessive cutis laxa type IIB
Danio rerio, Alliance of Genome Resources disease annotations

A cutis laxa characterized by progeroid features that has material basis in homozygous or compound heterozygous mutation in the PYCR1 gene on chromosome 17q25.3.

Identifier: DOID:0070137
Synonyms: ARCL2B; ARCL2, progeroid type; autosomal recessive cutis laxa type 2B; cutis laxa with progeroid features
Parent terms: is a autosomal recessive cutis laxa type II classic type
Evidence codes: IEA electronic annotation; TAS traceable author statement

Associated genes (2):
- pycr1a (pyrroline-5-carboxylate reductase 1a): implicated, TAS (cy51) PMID:31091804 | implicated via orthology, IEA based on PYCR1 (Hsa)
- pycr1b (pyrroline-5-carboxylate reductase 1b): implicated via orthology, IEA based on PYCR1 (Hsa)
